# desmosome organization

Organism: Homo sapiens
Source: Gene Ontology annotations
Aspect: biological process
Evidence codes: IBA biological aspect of ancestor; IEA electronic annotation; IMP mutant phenotype; ISS sequence or structural similarity

A process that is carried out at the cellular level which results in the assembly, arrangement of constituent parts, or disassembly of a desmosome. A desmosome is a patch-like intercellular junction found in vertebrate tissues, consisting of parallel zones of two cell membranes, separated by an space of 25-35 nm, and having dense fibrillar plaques in the subjacent cytoplasm.

Genes annotated directly (4):
- PKP3 (plakophilin 3): involved in, ISS; IEA
- DSP (desmoplakin): involved in, ISS; IEA; ISS PMID:16917092
- PKP2 (plakophilin 2): involved in, IBA
- DSG2 (desmoglein 2): involved in, IMP (occurs in heart) PMID:16505173

Further genes annotated to more specific terms (7):
CDH1, DSC1, DSG3, JUP, PKP1, PRKCA, SNAI2

Identifier: GO:0002934
Parent terms: is a cell-cell junction organization
Child terms with annotated genes: desmosome assembly (8); desmosome maintenance (3); desmosome disassembly (1)
